Organism: Homo sapiens
Source: ChEA3, Enrichr query co-occurrence library
Content: the 300 genes that most often appear with the factor in gene lists submitted for enrichment analysis

Co-occurring genes (298):
NFIA, NCOA3, TCF7L2, PXDN, NFIX, EGR1, DLEC1, PLPP3, DDR2, LRIG1, PBX1, IGFBP5, ZBTB20, MEIS2, JUN, ZFP36L1, FN1, CCND1, BHLHE40, CCND2, AHNAK, NR2F2, TXNIP, TIMP3, SPARC,
HHAT, MAP1B, NRP1, SOX4, DPYSL2, CTDSP2, FOS, AURKB, LIMCH1, CXCL12, EGFR, KLF4, CAV1, PIK3R1, LPP, MEF2C, VIM, AKAP12, PRNP, FOXP1, THBS1, ANK3, ZFHX3, PALLD, SOX9,
LIFR, HOOK2, CALD1, TPM1, FSTL1, NAV2, CADM1, DUSP6, SGK1, CLU, TGFBR3, CELF2, SORBS2, EPAS1, EFNB2, CCN1, TRPS1, VCAN, DPYSL3, ADGRL2, GJA1, ALCAM, BCL11A, FGFR1, IGF1R,
EPHA4, ATP1B1, TEAD1, KLF6, PTP4A3, ARID5B, FAT1, CDH2, CNN3, MARCKS, ZEB2, DST, LAMC1, NR3C1, APP, MEIS1, RBMS3, PCDHB16, COL4A1, TGFB2, RHOB, RND3, HOOK1, GATD3, SERPINB8,
RORA, EBF1, RUNX1T1, TNS1, MBNL1, NTRK2, EFEMP1, ID3, CRIM1, PDGFRA, NEDD4L, TRAF3, ID2, PXMP2, MYLK, PLOD2, CCN2, TRIM2, LPAR1, SFRP1, KLF9, COL1A1, TSC22D1, SPTBN1, ABLIM1,
CDKN1A, CD44, ROBO1, DCN, LTBP1, EFNA5, NFIC, TNS3, SEMA3C, CDK6, MYO10, DUSP12, ANXA1, COL4A2, TNRC6B, FBN1, BTG2, ITGA6, ID4, AUTS2, MTUS1, NCAM1, SELENOP, FRMD4A, IGFBP3,
FGFR2, PLPPR3, ADAMTS1, ITM2C, MYH10, ID1, PRKCSH, PTPRD, DDAH1, MLF2, EMP1, GSN, TINAGL1, ADD3, ABCA1, CD9, DDIT4, TBL1XR1, IGF1, TOP2A, MYCBP2, MKI67, FLNB, SOX5, DCLK1,
TNC, NR4A2, HSPB1, ANXA2, SYNE2, CAVIN1, MYC, NDRG1, PDPK1, VEGFA, JAG1, PRKCA, CHD6, FOXO1, TIMP2, CPE, LGALS1, IL6ST, SLC38A2, FERMT2, ATXN1, HTRA1, ZBTB16, SLIT2, CYP1B1,
ETS1, GNAS, ETV1, NBEA, IRS2, ENC1, CADPS2, NUAK1, SULF1, KIT, SERPINE2, MECOM, SPARCL1, PHLDA1, ANK2, ZFP36L2, CELSR1, COL1A2, MSI2, NELL2, PRSS23, ZNF462, CNKSR3, ENAH, GPM6B,
SMARCA2, IRS1, CNTN1, IGFBP7, MGP, LPL, PTEN, MGLL, GRB10, MAF, NDRG2, PMEPA1, ENPP2, BTG1, ARID1B, SETBP1, SULF2, PDE4D, NR2F1, PTN, COL5A1, CDH11, CAVIN2, FNDC3B, CXXC1,
UTRN, NREP, WWTR1, MACF1, POLR1G, PLXNA2, SLC1A3, LMO7, ACTB, PSAT1, PTPRF, COL12A1, SOX11, MYH9, ACTA2, NAV1, LHFPL6, SDC2, KCNMA1, GHR, RTN4, PTPRM, SERPINH1, SOCS2, PLK2,
EDNRB, TGFBR2, KANK1, IFITM3, SVIL, FLRT2, PDCD4, SEMA6D, MYO1B, COL3A1, ELOVL6, SASH1, COL5A2, ITGB8, TGFBI, IGFBP4, PSD3, CRYAB, NCOR2, PIGU, SMAD3, FAT4, CAMK2N1

Transcription factor: NFIB (nuclear factor I B)
